# gga-miR-6544-3p

Organism: Gallus gallus
Source: miRDB v6.0
Method: targets predicted by MirTarget, scored from 50 to 100; a score above 80 is most likely real

Predicted targets, score 80 to 90 (23):
- QKI (QKI, KH domain containing RNA binding)
- PNAT3 (PNAT3 N-acetyltransferase, pineal gland isozyme NAT-3)
- RNF111 (ring finger protein 111)
- FBXW5 (F-box and WD repeat domain containing 5)
- TMEM192 (transmembrane protein 192)
- RUNX1 (runt-related transcription factor 1)
- REXO4 (REX4 homolog, 3'-5' exonuclease)
- RGS16 (regulator of G-protein signaling 16)
- ASAP1 (ArfGAP with SH3 domain, ankyrin repeat and PH domain 1)
- PARP8 (poly(ADP-ribose) polymerase family member 8)
- GATB (glutamyl-tRNA amidotransferase subunit B)
- GK2 (glycerol kinase 2)
- LOC101750509 (uncharacterized LOC101750509)
- NICOL1 (NELL2 interacting cell ontogeny regulator 1)
- WDR44 (WD repeat domain 44)
- BRWD3 (bromodomain and WD repeat domain containing 3)
- TNPO1 (transportin 1)
- ITGB8 (integrin subunit beta 8)
- INSIG2 (insulin induced gene 2)
- WIPF1 (WAS/WASL interacting protein family member 1)
- IRAG2 (inositol 1,4,5-triphosphate receptor associated 2)
- CKAP5 (cytoskeleton associated protein 5)
- LUC7L3 (LUC7 like 3 pre-mRNA splicing factor)

Predicted targets, score 90 to 100 (9):
- ADAMTS20 (ADAM metallopeptidase with thrombospondin type 1 motif 20)
- CCZ1 (CCZ1 vacuolar protein trafficking and biogenesis associated homolog (S. cerevisiae))
- ARFGEF1 (ADP ribosylation factor guanine nucleotide exchange factor 1)
- ZRSR2 (zinc finger CCCH-type, RNA binding motif and serine/arginine rich 2)
- SLAIN1 (SLAIN motif family member 1)
- EXTL2 (exostosin like glycosyltransferase 2)
- GNB5 (G protein subunit beta 5)
- JAM2 (junctional adhesion molecule 2)
- HTR3AL (5-hydroxytryptamine receptor 3A like)

Transcript models since retired from RefSeq, score 80 or more (13):
- XM_015299299
- XM_015278746
- XM_015278243
- XM_015287032
- XM_015289445
- XM_015283134
- XM_015283135
- XM_015295415
- XM_015295412
- XM_015285315
- XM_015295414
- XM_004934707
- XM_015299112
